Disease: amyotrophic lateral sclerosis type 24
Species: Caenorhabditis elegans
Database: Alliance of Genome Resources disease annotations
Description: An amyotrophic lateral sclerosis that is characterized by adult-onset loss of motor neurons and that has material basis in heterozygous mutation in the NEK1 gene on chromosome 4q33.
Identifier: DOID:0081378
Synonyms: ALS24; amyotrophic lateral sclerosis 24
Parent terms: is a autosomal dominant disease; is a amyotrophic lateral sclerosis
Evidence codes: IEA electronic annotation

Associated genes (1):
- nekl-1 (non-specific serine/threonine protein kinase): implicated via orthology, IEA based on niki (Dme)
